GO term: positive regulation of alpha-beta T cell proliferation
Species: Homo sapiens
Database: Gene Ontology annotations
Description: Any process that activates or increases the frequency, rate or extent of alpha-beta T cell proliferation.
Identifier: GO:0046641
Synonyms: positive regulation of alpha-beta T lymphocyte proliferation; positive regulation of alpha-beta T-cell proliferation; positive regulation of alpha-beta T-lymphocyte proliferation; up regulation of alpha-beta T cell proliferation; up-regulation of alpha-beta T cell proliferation; upregulation of alpha-beta T cell proliferation
Parent terms: is a positive regulation of T cell proliferation; is a positive regulation of alpha-beta T cell activation; is a regulation of alpha-beta T cell proliferation
Regulates: positively regulates alpha-beta T cell proliferation
Child terms with annotated genes: positive regulation of NK T cell proliferation (8); positive regulation of CD4-positive, alpha-beta T cell proliferation (5); positive regulation of CD8-positive, alpha-beta T cell proliferation (3)
Aspect: biological process
Evidence codes: IEA electronic annotation; ISS sequence or structural similarity; TAS traceable author statement

Genes annotated directly (3):
- CCR2 (C-C motif chemokine receptor 2): involved in, ISS; IEA
- EBI3 (Epstein-Barr virus induced 3): involved in, TAS PMID:14743498
- TNFSF4 (TNF superfamily member 4): involved in, ISS

Further genes annotated to more specific terms (15):
CD55, CD81, HLA-A, HLA-E, IL12A, IL12B, IL12RB1, IL12RB2, IL18, IL23A, IL23R, LGALS9, RASAL3, TGFBR2, XCL1
